# thrombophilia

Organism: Homo sapiens
Source: GenCC gene-disease validity submissions

Genes (3):
- FGG (fibrinogen gamma chain): strong (autosomal dominant, Genomics England PanelApp); strong (autosomal recessive, Genomics England PanelApp)
- FGB (fibrinogen beta chain): strong (autosomal dominant, Genomics England PanelApp); strong (autosomal recessive, Genomics England PanelApp)
- FGA (fibrinogen alpha chain): strong (autosomal dominant, Genomics England PanelApp); strong (autosomal recessive, Genomics England PanelApp)

Identifier: MONDO:0002305
